Charcot-Marie-Tooth disease axonal type 2F
Rattus norvegicus, Alliance of Genome Resources disease annotations

A Charcot-Marie-Tooth disease type 2 that has material basis in mutation in the gene encoding heat-shock 27-kD protein-1 (HSPB1).

Identifier: DOID:0110163
Synonyms: autosomal dominant Charcot-Marie-Tooth disease type 2F; Charcot-Marie-Tooth disease, neuronal, type 2F; Charcot-Marie-Tooth disease type 2F; Charcot-Marie-Tooth neuronal type 2F; Charcot-Marie-Tooth neuropathy, type 2F; CMT 2F
Parent terms: is a Charcot-Marie-Tooth disease type 2; is a autosomal dominant disease
Evidence codes: IEA electronic annotation

Associated genes (1):
- Hspb1 (heat shock protein family B (small) member 1): implicated via orthology, IEA based on HSPB1 (Hsa)
